Term: night blindness
Species: Homo sapiens
Database: DISEASES (Jensen lab), knowledge channel; confidence from 1 to 5
Description: A retinal disease that is characterized by difficulty or the inability to see in relatively low light.
Identifier: DOID:8499
Synonyms: nyctalopia
Parent terms: is a retinal disease; is a Vision Disorders
Child terms with annotated genes: hereditary night blindness (15)

Genes annotated directly (1):
- CABP4 (calcium binding protein 4): confidence 5, MedlinePlus

Genes annotated directly: confidence 4, UniProtKB-KW (9):
- GNB3 (G protein subunit beta 3)
- NYX (nyctalopin)
- PDE6B (phosphodiesterase 6B)
- GUCY2D (guanylate cyclase 2D, retinal)
- GNAT1 (G protein subunit alpha transducin 1)
- CACNA1F (calcium voltage-gated channel subunit alpha1 F)
- RHO (rhodopsin)
- GRK1 (G protein-coupled receptor kinase 1)
- SAG (S-antigen visual arrestin)

Genes annotated directly: confidence 5, MedlinePlus | confidence 4, UniProtKB-KW (5):
GPR179 GRM6 LRIT3 SLC24A1 TRPM1
